Organism: Mus musculus
Source: Mouse Genome Informatics, Mammalian Phenotype annotations of single-gene genotypes

Genes whose perturbation gives this phenotype (3):
- Gfra2 (glial cell line derived neurotrophic factor family receptor alpha 2): Gfra2<tm1Msa>/Gfra2<tm1Msa> PMID:10069331
- Grin2a (glutamate receptor, ionotropic, NMDA2A (epsilon 1)): Grin2a<tm1Rsp>/Grin2a<tm1Rsp> PMID:9458051
- St3gal4 (ST3 beta-galactoside alpha-2,3-sialyltransferase 4): St3gal4<tm1.1Bsi>/St3gal4<tm1.1Bsi> PMID:25066807

Phenotype: decreased kindling response
fewer epileptogenic changes normally induced by daily sub threshold electrical brain stimulation
Identifier: MP:0001500
Synonyms: decreased kindling behavior; decreased kindling behaviour; reduced kindling behavior; reduced kindling behaviour; reduced kindling response
Parent terms: is a abnormal kindling response
